# BORCS8-MEF2B (BORCS8-MEF2B readthrough)

Organism: Homo sapiens
Source: ChEA3 tissue library, adipose
Content: genes co-expressed with the factor in samples of this tissue

Co-expressed genes (300):
ZNF696, ALKBH4, PMS2P4, TMT1B, SYN1, AC006486.9, MTCO1P53, RPL37AP1, RPL5P22, RP11-349N19.2, RP11-162A23.5, RP11-1074O12.1, ACP4, CTD-3148I10.9, RHOQP2, MVB12B, KLF1, ADIPOR1P2, AC104389.2, CCDC28B, RBMS2P1, RP1-179P9.3, AC104389.1, ARVCF, HNRNPA3P3,
VPS26BP1, TIGD6, CDKN2D, CTD-2647E9.1, RP11-114M5.1, GYPB, FEZF2, PTPRCAP, SPATA22, CCDC83, GYPE, OLA1P2, XKR5, DEDD2, YDJC, RP11-545A16.3, ADGRG5, S1PR4, H2BC7, CTD-2349B8.1, ANKRD54, ZNF473, ZNF777, SHARPIN, TAF1A,
HMGN2P46, RP11-104C4.6, PUS7, TXNL4A, PAQR4, FAAP24, PVRIG, MIOS, ADAMTSL5, RP11-192H23.4, SNX29P2, ZNF830, H2BC15, RNASEH2A, RNLS, LCN15, HBG1, HBD, PLEKHH3, CLYBL, PHLDB3, GLB1L, DIPK1B, RRP7A, AC093838.4,
TOP6BL, SIRT3, RTEL1, GMPR, LIPT1, TYW2, MLLT3, ZNF212, MSH5, HCCS, SP140L, ZNF726, ZSCAN12, RPL30P14, RP11-677N16.1, MED11, TRIM58, TZMP1, GPAA1P2, VPS9D1, NDUFAF6, WDR62, AMACR, TAFAZZIN, RP11-1070B7.3,
MRM2, PPP6R2, CHAF1A, EEF2KMT, ZXDA, PTGES2, FKBP3, RANGRF, DOK1, H2AX, ADCK2, LSM7, WDR13, C15orf61, NAF1, B4GALT7, TXNRD3, KIAA1549, DCK, NPIPA8, PNO1, DRAXIN, AREG, NPHP1, H4C5,
AC240274.1, GTF2H1, GCDH, RHOXF2B, DNAAF1, BCL7B, MRPL22, ST3GAL3, A1BG, ZNF169, RCOR1, TFIP11, TSPOAP1, ECI1, PLGRKT, AKR1A1, ATP4A, SSH3, ARHGEF39, PLEKHJ1, LRPAP1, NOG, PLAGL2, PHOSPHO1, ZNF512B,
TEKT4P2, APBB1, POC1B-GALNT4, EVA1B, SPRY3, USP28, PTGER2, ZC2HC1C, RP5-862P8.2, H2BC18, CPAP, TREM1, SLC52A2, GFER, DHX58, IDH3G, DNAJA4, USP20, WBP1, ARSA, TTR, AAR2, PSENEN, FASTK, DPH5,
ALDH16A1, BRF1, RNF166, PLA2G4E, RHD, MSRB1, DNASE1L1, BTRC, LRP8, DCUN1D5, DNAJC17, ARFIP2, ELP4, NANOG, ATCAY, RAB35, TRNAU1AP, C12orf57, GMIP, GRAMD4P3, PLEKHA6, DCUN1D1, LGI2, COG8, RPIA,
BMAL1, HSD3BP5, RP11-382A20.3, EIF2S2P4, RNF31, LEO1, H3C10, ANAPC7, FAM221A, SNCA, FAM117A, DDX51, SIRAL1, JMJD6, ASMTL, CREB3, POMT1, SLC35B1, TOP3A, RGS10, GPAA1, MRTO4, TVP23C, RAB5A, WDR90,
B9D2, CARM1, UXS1, LINS1, ANAPC2, TRIM27, AAGAB, RRAS, MSRB2, TATDN1, PMPCA, SUFU, ISOC2, ATP1B3, IKZF4, RBCK1, TMEM106C, AARSD1, CYTH2, CNPY2, PALM2AKAP2, BRAT1, PGM2L1, ARID3B, SUPT4H1,
DRAP1, NDUFAF3, ABAT, TMEM220, CLN8, PRELID3B, FAM219A, TMEM165, SETD6, PRMT7, DNPEP, PSMD10, NBPF26, BCAR1, FBXW5, TBC1D31, TNPO2, COX8A, NPRL3, NBPF15, GSK3A, STUB1, XPNPEP2, LIMD2, DDX56,
EEIG1, CNPY3, H2BC6, CDH12, PLEKHH1, MLLT11, DCAF12, UTP11, EXOSC8, DARS2, HPCAL1, SERPINB6, KCND2, SLC36A4, VPS28, RETREG3, NDUFC2, RFWD3, RP11-507K12.1, HS3ST1, MRPS33, PHACTR1, WDR73, NEK8, UQCR10
